Factor: ZBTB33 (zinc finger and BTB domain containing 33) (part 6 of 6)
Species: Homo sapiens
Database: GTRD 20.06
Method: at least one ChIP-seq meta-cluster of the factor in the promoter, -1000 to +100 bp from the transcription start site

Bound genes, continued:
TEX14BP, PRPF18, AC005256.1, KLHL24, SMCO4, AC005082.1, EHHADH, TRIP11, Metazoa_SRP, RN7SK, IMP4, NIPA2, CT75, BARHL1, RPL39L, UBXN1, LARP7, MIR6853, AC010761.5, PCBP1-AS1, SEPTIN7, ENSG00000262660, UQCC4, MIR3124, SLC39A14,
DNAAF5, SUN2, PSME1, GAA, AC008750.5, ERICH6, MUL1, RNH1, ATAD1, NSL1, CCN1, POLR1A, MIR4673, SRCIN1, DCAF15, TUT1, XRCC3, GUSBP1, ENSG00000229785, SLC71A1, AC107373.2, AGXT, TBC1D8B, CDR2-DT, MYOZ3,
MTCL3, PXK, COPS7A, VPS37D, CBX7, WDR25, MRPL54, CUL4B, FRMD6, AP5Z1, CHD1, AC092484.1, TRIM3, AC006974.2, CYTH3, GABPA, SP6, PIGZ, KAZALD1, ZNF431, PSMA5, ACAD9, ENSG00000244649, CDK10, GOLGA7,
ADPRH, FTCDNL1, Z95114.4, GALM, TMEM185A, PEX26, MIR4783, CCDC102B, KIFAP3, ENSG00000232445, FAF1, FAT2, USP28, INHA, MYT1L, ELMO1, ENSG00000262703, AP001189.5, HOXB5, CDK14, ENSG00000279236, CLCN3, AL132857.1, USP5, PDZD7,
AXDND1, ZFAT, NKAIN2, ITCH, AC005757.1, CKAP5, AC104461.1, AC005616.1, AC093865.1, SERPINC1, AC068473.5, AP3B1, ARHGAP31, DECR1, TEX13C, USP22, AGAP3, MMP16, ABHD10, PRKCE, SMIM13, ENSG00000261259, NFIA, EEF2, AC008667.4,
LOC112268032, RFFL, ARL14EPL, AGL, PRR14, VAMP8, ENSG00000250264, TARS1, REC8, AL132642.1, MCMBP, FAM237A, DAPK1, SMIM30, RPL35A, TTLL9, MTND5P31, IKZF3, PFKFB4, ZKSCAN3, AC073046.1, AL137856.1, ENSG00000260156, ZSCAN31, FMC1-LUC7L2,
IGF1R, UBE2D3, LINC02944, LRRC8B, SPTSSB, SGPL1, BEAN1-AS1, LINC03057, ANKRD26P3, LOC124906209, ENSG00000236617, MAML3, ENSG00000279174, CCDC192, EIF4G3, NAPEPLD, PCID2, ENSG00000229331, COX16, ENSG00000279229, CACYBP, FAM228A, ENSG00000263884, AL450468.2, NMD3,
RFKP3, ATN1, CSNK1G2-AS1, ENSG00000224321, HEMK2, PSMC3, ZNF407-AS1, COMMD6, ADAMTS7P1, ID2-AS1, SETDB1, AGPAT5, SP140L, RNU2-63P, APPL2, FMO5, INHBE, LINC02901, ALG14, AC022188.1, RRAGC, ENSG00000267317, SSNA1, B4GALT1-AS1, NCBP1,
MOB4, LOC100506235, SNAP47, UBE2Q2, LLPH-DT, TIGD2, PLCL2, EIF1AD, ZNF470, RABEP1, CD22, RPL26L1, PRF1, DHX32, PLEKHG4, EPB41, EVL, TMED1, PPP3CB, ENSG00000267751, AP2S1, ZFAND4, BCL7C, LOC124901355, CCDC180,
TBX15, RN7SL569P, ST3GAL2, ITSN2, RAD21, ZCCHC18, GPRC5A, ERCC3, ODF4, SPTB, PDE9A, SLC30A8, GCHFR, RFT1, CHKB-DT, TICAM1, OOEP, BAMBI, RNA5SP250, SHANK2, ENSG00000250325, ABCB7, ENSG00000278045, RPSAP16, GTF2E1,
RN7SL279P, RPL31P59, TRMT11, ENSG00000250362, GSDMA, MT-ND1, HERC3, RAMAC, TSPAN4, TRMT44, ENSG00000259709, KLHL8, ELOVL2, TEAD1, UBE2E1, LZTFL1, ENSG00000233703, MDP1, BYSL, RPSAP5, ID4, TTC12, RN7SKP64, XNDC1N, PPP3CA,
MIR6871, MIR4999, TP53INP1, MICU3, PSMD12, RGS10, U62317.2, ARHGAP30, AC106820.3, LOC124902860, UBE2B, ENSG00000230530, AL445490.1, DDX11L10, SLC45A4-AS1, HNRNPUL1, HNRNPAB, LOC101928894, SPRY4, U73169.1, FRG1BP, RPS28, RHBDL3, YARS2, SEC61G-DT,
IFNLR1, ENSG00000272205, PTK6, ISG15, LINC02363, ENSG00000283321, PCBP3, PPP2R3B, CHD1L, MAP3K7, ENSG00000252139, DRD4, CASKIN2, RPL30, MKLN1, SLC16A11, SPATA32, HCG22, ENSG00000259522, CLCN7, ENSG00000230204, PPRC1, LINC01558, ENSG00000271163, YBEY,
ENSG00000223495, SLC66A2, SZRD1, LMTK3, ANXA6, ENSG00000272645, ZNF805, ENSG00000228750, ENSG00000257885, CFAP61, ZNF827, ENSG00000258446, SLC4A2, UGCG, ERI1, FOXP4-AS1, KIFC1, MYL6B-AS1, CCDC134, ENSG00000229836, ANKHD1-EIF4EBP3, KCND2, AL117379.1, CROCCP2, ENSG00000281126,
MIR6088, MAN1B1-DT, PIK3R5-DT, RRM2B, PIP4P1, METTL3, RPL13, FAM110A, TPM3, ENSG00000262352, PFAS, GBX1, ARSA, RN7SL832P, ENSG00000230914, CXCR4, SPSB3, RAPSN, ENSG00000234494, CREBL2, GEN1, AC068389.3, LINC02037, MCC, DTYMK,
TMEM102, ENO4, ENSG00000283563, ENSG00000218676, RLF, NUDT5, PABPC4, DYNLL1, LRRC24, UBE2R2-AS1, PSMD13, SMCR8, POFUT3, LOC101927687, LBP, ENSG00000249055, AHSA2P, RAB11FIP4, SYN1, ENSG00000238164, H4C8, ZNF658, PA2G4, IFIH1, MRPL9,
EIF4E2, NDUFAF3, H2AZ2-DT, PROSER3, LOC105374629, ENSG00000232882, CAND2, RPS17, RBFOX3, LINC00240, MFNG, ENSG00000262692, CERCAM, EXOSC8, CDS2, WDR74, SNRPA1-DT, MTHFD1, LOC105370061, PRMT6, PHLDA1, ENSG00000281825, SLC7A7, DHX38, NECAP2,
FANCG, ZNF813, CCDC93, RPL7A, APBB1, ADAM32, MIR933, THBS4, ITGB2-AS1, STK11IP, EIF2B3, CDCA7L, AC010969.1, PLXDC1, ENSG00000251196, NRSN2-AS1, GFI1, AK4, BTRC, ENSG00000279584, PSIP1, SLPI, TXNRD1, C5orf34, ENSG00000271253,
COL18A1-AS2, SETD4, MYNN, AGGF1, SLC5A6, RAB26, ENSG00000244086, ZNF334, MOV10L1, LOC100422497, LOC124904640, AC100791.1, DBP, LANCL1, MIER3, RPL7, PCOLCE2, AL512380.2, GNRHR2, ZNF649, NAT14, IFITM1, ENSG00000273015, GPATCH8, ENSG00000214369,
HOXD8, CCT8, CAD, AC097381.3, ENSG00000255508, SENP7, SLC35F5, ANKRD28, ENSG00000251583, ENSG00000273796, RIN3, ZNF436, ENSG00000266969, GGH, TMPO-AS1, PCCA, SNAP29, RASAL1, GIRGL, MANBA, LINC01827, MYL5, SPMIP4, MLH1, ENSG00000242770,
MAHAC, SCYL3, USP11, ZNF580, SLC35E2B, SPATA41, MAX, MRPL10, PTTG1, AC009065.1, AC011815.1, ENSG00000248569, TDH-AS1, EPHA10, TCP11, NPC1, RANBP9, FKBP4, TNFAIP3, AQP1, CLDN3, ORC4, RASSF5, XTBD1, ZNF470-DT,
LONP1, KRIT1, JMY, MFAP4, ENSG00000270316, IGLVI-70, PMF1-BGLAP, SRSF6, MAB21L3, DYNLRB2, EIF2S3, CYP51A1, COL27A1, AL163953.1, FZD5, ITFG2, ZNHIT2, AC104187.1, TTC7B, IMPDH2, BAP1, MIR130AHG, SCAT1, B3GAT3, USP7,
GLRA1, ASB8, NCBP2AS2, LINC01582, ENSG00000259003, ENSG00000231840, MAP7D2, DHTKD1, PBX3, RBFOX2, LETM2, TMEM171, TGILR, ANTXR2, LOC105274304, LOC124900421, MICOS10-DT, BMS1P4-AGAP5, SUPT3H, PPFIBP1, ATF7, JUNB, DCP1A, NUP133, GUSBP11,
ENSG00000226976, ATP2A2, UBOX5, LDAH, ZNF598, ENO1P3, HYAL1, VPS28, STK24, WSB2, PSMA2, CFAP418-AS1, AL355490.2, ANK3, PLK1, KLF6, HERC1, GPI, LOC102724087, TGM5, GCAT, LINC03009, STAG1-DT, AL360268.2, PSME3,
RRP1B, AC104129.1, TMBIM6, ZNF223, FEM1B, ENSG00000269749, DDX56, LINC02174, AL590068.1, SLC44A2, ENSG00000232273, SLC35F2, COMMD3-BMI1, SNORD58B, PIGK, MLEC, EXOC3, RNU6-481P, SCARNA22, GTPBP6, MACC1, MTURN, KAZALD1-DT, YIPF7, ENSG00000232098,
BET1L, ENSG00000235549, GTF3C1, CLSTN1, CNOT10, ENSG00000257852, STAM, DDX3Y, NAA40, GSTO2, RAD51C, ENSG00000224728, RN7SL22P, CISD1, LRATD2, ENSG00000278029, RAB11FIP3, PLCG1-AS1, MT-TR, RNU6-506P, CD63, PRMT5, LOC124902567, EVX1, ZNG1A,
ENSG00000241723, TNFRSF14, ASB6, ZNF234, MRPL51, LINC02372, RITA1, PDGFA, XRCC5, RETSAT, CTTN, ENSG00000228175, KAT14, UBE2L3, HBQ1, CHGA, NOTUM, STYX, CR1, AC136475.2, MACO1, DDB1, AL157813.1, CFAP65, SEC14L5,
IL10RB, TVP23A, PKIA, CSNK2A1, SNORD49A, CHORDC1, PES1, CEP76, ENSG00000275294, ENSG00000231513, POP5, TFIP11, URM1, SIRT6, AL160291.1, ENSG00000272967, ST6GALNAC2, NAB1, MRC2, C15orf40, ALDH1L2, ENSG00000266907, NUAK2, SBF2, FAM120AOS,
XRRA1, TVP23C, TACSTD2, ENSG00000105793, FOCAD-AS1, ENSG00000251112, PSMD8, SRP19, ENSG00000279757, FMNL3, CCDC97, RDH13, ZNF285, LIMS2, AC022154.1, AKR1E2, ENSG00000279337, OSBPL8, ENSG00000269588, SNORD59A, ASL, NFKB1, SLC4A4, ZNF800, PARP14,
ENSG00000232202, RNASEH1, GOLGA7B-DT, AC020978.4, CITED4, DLC1, OR7E14P, EDRF1-DT, ARL2-SNX15, TDRD7, PARGP1, CNST, PGAP2, SUGT1, ENSG00000177738, A1CF, HMGN2, UBE2I-AS1, DENND3-AS1, UMAD1, MRPL46, FBXO5, FUNDC2, TPI1, EVPLL,
ENSG00000279230, ANAPC2, ENSG00000178458, PIGF, ARHGEF5, ENSG00000236773, NME6, ENSG00000236583, ENSG00000233098, C17orf100, C11orf68, GLB1L3, REM1, RGS5, TADA2B, ENSG00000251131, ZSWIM3, DEPDC4, ATP7B, EIF3J-DT, ENSG00000227205, ZCCHC10, FKTN, SGPP2, GMPR,
KLHDC3, OTUB2, ESCO1, TEX14, SDHC, AC013403.2, ID3, ELK3, SLC22A1, TMEM131L, C9orf78, MCPH1, AC026202.3, KIAA0513, SMNDC1, DELE1, WDR54, ENSG00000231261, ACTR10, TMEM41B, AC231533.1, ENSG00000237494, ENSG00000261431, AHCYL2, LOC100422399,
NR1D1, ANO7, RGS3, H4C1, ENSG00000197182, TRIM25, NXF1, ITGB1-DT, MRGPRG, SOHLH2, STAMBP, ZCCHC2, THAP4, TOP3B, PRANCR, AC108676.1, TPMT, MAGT1, NEMF, FRG1HP, TSLIG1, TPI1P2, KRAS, DYNC1LI1, ENSG00000213025,
BICRAL, PPIL4, MED1, LIX1L, STAU1, RNASE11-AS1, AHCY, CPLX2, FAHD2A, C11orf65, RPL26, LUCAT1, CHST6, TMC5, RNF7, TOMM40P4, POLR1G, GID4, FOXD2-AS1, HIPK1-AS1, BPGM, RUFY1, ATP2B1-AS1, RN7SL460P, ASB16-AS1,
DYRK1B, G3BP2, IRF5, SAGE1, SEC14L1, ENSG00000237499, NABP1, RNVU1-15, TMED2, ENSG00000183169, HSD17B13, IPO11, AL731577.2, BRPF1, EXOSC2, VASP, CDK11A, ZNF91, TEKT3, LINC01970, SPART-AS1, LYPD3, RPS24, ALDH6A1, AC008667.3,
PDAP1, ENSG00000280139, FARSB, CHRNB4, NOL7, ENSG00000279672, SLC12A4, AIFM3, NBPF12, ARSK, STX18, TSACC, PHACTR4, EFCAB6, PARAIL, CLTB, HASPIN, RFC2, PDLIM5, MIR3185, ENSG00000165121, CCDC88A, SHE, WDSUB1, MYHAS,
FAM53A, ENSG00000272192, CDX1, PMM1, PLEKHA4, STK38, NCAPD3, C1orf52, AL078612.1, CPNE8, TYW5, METAP1, POLG, SLC2A1, ARID2, MAPK8IP1, AC003685.1, LRRC61, AC133065.1, NDUFA5, UNC5B, BTBD16, RCE1, DNAH1, TSR3,
DAPK2, ENSG00000280295, ZNF248, AL033504.1, ENSG00000232553, UBA1, AL138831.1, STK25, C1orf56, PPM1M, AC009102.1, MFN2, PNRC2, TMOD3, ITGAL, AMMECR1L, KIF22, SIPA1, BUB1, HTD2, TRMT10B, SETD1B, ENSG00000244255, STK17B, TMEM230,
NUCLEOLIN, AC048341.2, UQCRB, EMC7, SPRY1, CATIP-AS1, AAR2, C10orf95, LINC02226, YIF1B, AC003991.1, EIF3K, MORC1, ENSG00000231770, ENSG00000258615, ENSG00000280369, RPF2, ZNF764, RICTOR, ATIC, CRYZL1, RAMACL, ENSG00000272969, HAUS6, ENSG00000280187,
OR4G4P, SLC2A1-DT, PSMG3-AS1, ME2, CHPT1, HIGD1B, SCML4, THAP3, DPM1, TMED9, AL139424.1, LINC01278, GLB1, LMF1, ZNF689, AC093152.1, ENSG00000142539, CELF6, SLC16A6, FCGR3B, ERMARD, FAM185A, CXCL2, WDR81, COX7A2L,
KDM4C, SLC2A9-AS1, CPE, UBN1, NAA30, LOC124904542, HMOX2, TAS1R1, ENSG00000253385, RNU6-821P, PKMYT1, MRPL28, ENSG00000254483, PPID, DCPH1, GRAMD2A, MSANTD3, ADGRE2, SLC36A1, UBE2V2, RGS1, ICAM1, ENSG00000258633, PEX6, SCPEP1,
TGOLN2, SLC16A5, ENSG00000231188, AC011445.2, ENSG00000267312, OAZ1, CCER2, CCP110, MTIF3, SELENOP, FNDC11, USP46, PIKFYVE, ARHGAP45, B4GALT6, AC091564.5, ADSL, MED11, HIP1R, ENSG00000254099, ENSG00000213201, SNORA9, ENSG00000188002, B4GALT5, RAB27A,
SEMA6A-AS1, SNRNP70, AL096701.3, WRNIP1, PTRHD1, CCDC71, RNF220, RPL17, AC007029.1, ENSG00000279821, ENSG00000196605, CHRAC1, VPS41, KDSR, HDAC4, KANSL2, NPB, TASOR, TXNRD2, AC133919.2, LYRM1, C11orf52, ENSG00000251003, AL391834.2, AC061975.1,
RNFT2, SMG1, ENSG00000256206, AP001437.1, ERLEC1, GTF2I, ENSG00000218617, SLC16A14, ZNF782, DSTN, CDC25C, HDAC8, HAPSTR1, MYBPC1, TRAJ7, SLC37A2, RPP38-DT, AC005224.1, LINC02818, ENSG00000227671, ENSG00000271099, WNT10A, COMMD1, LINC01132, PPM1K,
RPS20, PHLDB1, C8orf33, MYDGF, HSD17B4, NSMCE3, AC006504.7, ENSG00000235151, C18orf32, NUTF2, DTHD1, HERPUD1, ENSG00000236062, SLFN5, HMGCS2, SIM1, HIVEP2, ENSG00000224441, COA4, ENSG00000283408, CFAP65-AS1, RDH10-AS1, NR2E1, MAP2K5-DT, FUNDC1,
NIBAN3, ENSG00000234535, FZD6, SUSD3, ENSG00000280530, UBE2T, FAN1, TDRD1, TEX56P, ITPRIPL1, TBXAS1, AGAP1, CLIC1, RNU6-312P, NOL4L-AS1, EPHA1, ZSCAN22, ADAP1, PARP10, PCDHGB5, NIPAL2, CHILL1, C1QL2, EEF1A1, AP003119.3,
THSD4, STK32C, TMEM129, SMYD5, MDM2, PLCB4, ATG7, PCK1, AC016257.1, PPP2R2A, POLD1, DERL1, RNF146, ANKRD27, PSMA6, BMAL1, KMT2D, HMGB2, AC005253.1, CDC40, ZNF30, PPA1, TMCO1, CFAP91, ENSA,
SNORA50D, SLC20A1, IRF8, ENSG00000223546, RORC, GABARAPL1, WDR24, ITGAE, RNPEP, TRPM7, ALG5, RCSD1, RPS5, SPPL2B, COG8, TMEM161A, LOC102724178, PROCA1, PARP12, ATMIN, TAGLN2, RNU7-19P, SERINC1, AC004551.1, HIVEP1,
SMARCAD1, COG7, PNO1, ENSG00000172799, NEK3, CENPE, ANKRD7, SYT14, CCNYL7, AARS1, ADGRV1, AL049870.3, ENSG00000237758, ASGR1, RIC8B, ENSG00000247844, MIR4519, AC087501.3, DYRK2, CREBRF, ENSG00000267692, CATIP, TRIM56, TTC28, TGFB1,
CYP2E1, C22orf23, AJUBA, TDRP, ACOX2, TRMT1L, IDH3B, UQCR10, ENSG00000236349, PSMG2, MYRIP, ENSG00000274272, RNU6-199P, C12orf42, CTSA, SLC25A10, COL18A1-AS1, ZSCAN9, AL663074.1, MCPH1-DT, ABCF2, ENSG00000268186, MCM8, PNMA1, ITPR2,
AATF, AL359397.1, SLC17A9, CYBA, IFNAR1, APBA3, ENSG00000233090, RHOH, SRSF4, CYP2R1, PRDM10-DT, SQSTM1, RN7SL444P, GOLGA4, PLAC8, H2BC5, ADRM1, RAB40B, UBA2, ALAS1, MAMSTR, NSUN5, ENSG00000273596, SNHG10, TANC1,
AC105415.1, SMURF2, TSPAN19, RNF213, AQP11, TESPA1, ODAD1, SNHG33, C3orf18, AC112907.3, RADIL, ENSG00000231346, CACHD1, PDGFB, SDF4, PAF1, ERAL1, MT-ND4, FH, FZD2, RPL27A, HMGB1, POLR1B, DCLRE1A, UBLCP1,
TERT, AP2A2, ENSG00000235084, DMRTC2, RMI1, LMX1B-DT, ENSG00000242073, MIR300, GINS1, CLCN6, ENSG00000269533, TEKT5, NUDT7, IRF2BPL, ENSG00000275381, FAM47E-STBD1, STT3B, CNPY1, DNAJA3, ENSG00000228917, PRKCH-AS1, SNX21, ENSG00000271609, ENSG00000279775, DPYD,
C1RL, GSN, CYB5A, TMEM169, SHFL, FBXO43, ENSG00000181135, FAAH, ITGAM, AC105219.3, LRRC8C-DT, TOMM22, AL008718.2, EPSTI1, XXYLT1-AS2, MBD5, ADCY10P1, EMG1, TIMM23B, AGK, LINC02532, PSMC5, SYAP1, COQ7, MAPKBP1,
CD27-AS1, ENSG00000105988, MIR126, ENSG00000259467, DIDO1, LINC01506, RPS7, PSMB1, ZNF226, TNIP1, SAR1B, PDCD11, SERPINI1, C17orf67, TMEM70, ST3GAL6, RBM6, PDCL2, ITPK1-AS1, PAFAH2, H6PD, MAP2K7, MTHFSD, DNHD1, EMX1,
REXO5, AC009163.7, TICAM2, CACTIN, ENSG00000233827, COMMD6P1, SPTLC1, ARL2BP, SYP, NSD3, ITGB4, UNC119, CUTC, HGD, LMNB1-DT, COMTD1, RNU4ATAC, LRRC51, ENSG00000224032, AL353622.2, PSMA1, RBM39, LINC02579, SH2D6, HACL1,
HYOU1, ENSG00000231588, ENSG00000272146, ENSG00000249673, HSPA6, TMEM39A, STRN3, CPNE1, LRRC59, AAAS, SNAP25-AS1, CELSR1, PRDX3, AGTRAP, LOC124904701, EXOC7, SCN5A, RMP24, AC099684.3, CGREF1, ENSG00000278454, NLRP1, THAP7, ENSG00000279872, ENSG00000249740,
RPL18AP3, STK10, AGA, LINC01215, FBXW8, CBX3P2, MPND, TBC1D2B, ENSG00000183148, RIPK2, LINC01852, AL023803.3, AMIGO3, SSRP1, ADRA1A, DIP2B, DACH1, GALK2, MIR5188, AURKA, AC010205.1, ZNF816, AGAP2, LIMK2, CABLES1,
MET, ENSG00000224822, AC087392.5, UMODL1, MCUB, ANXA11, GPHRA, CTSZ, AKAP8L, ENSG00000271538, CAB39L, MIF, ADD2, AHCYL1, RPL10P5, ETFDH, TEDC2-AS1, PLD2, SNHG31, RNU6-131P, ZNF833P, AL109811.1, HTR6, ENSG00000228703, RBBP4,
CEBPA-DT, AL449266.1, ARID4A, THNSL1, HSPB1, CYB5D2, RAB6A, SNTB2, NUDT16-DT, SCARB2, DNAAF3, ENSG00000228014, SUGT1-DT, KANK1, NRAS, ZDHHC19, ENSG00000257839, CAPN1-AS1, HARS2, NMNAT1, INF2, TLR1, CABCOCO1, RNVU1-26, C16orf95-DT,
CEP164P1, RHOA, LEMD2, ENSG00000259241, ENSG00000237980, SRD5A1, LOC105369147, ETFB, CLXN, GPR17, EEA1, EIF4E, ATP1A1-AS1, ENSG00000215120, ADGRE1, NCS1, C1orf162, RN7SL36P, LOC105370532, ELP6, RBM12B-DT, ABHD13, ATP5MC3, ENSG00000249881, ENSG00000279407,
RNU4-2, UBE2O, FAM131A, ENSG00000235369, TRAP1, RAD17, ALG13, AC139887.1, HMGB3P22, SLC16A13, RPAP1, ENSG00000258759, AL109811.2, OSTC, ZNF767P, ELAC2, SNW1, RING1, ENSG00000259784, CD40, ENSG00000273677, BEX3, ADGRL1, TM4SF19-AS1, PSMD6,
ORAI3, LAMB3, RPS12P31, KCTD5, CCDC6, LAGE3, MIR6752, S100A10, ENSG00000259080, SLC28A2-AS1, APC2, RNU6-1327P, TNNC1, ENSG00000225463, TFB1M, SNHG20, DBI, RPL35P5, BCYRN1, ENSG00000268790, LINC01399, SRA1, AC068189.1, PLPP2, CNEP1R1,
ENSG00000227212, ARHGDIB, STT3A-AS1, HARS1, BRI3, CDK6, PTPRS, ENSG00000263731, ZNF566-AS1, AC091965.1, RPS29P14, MKKS, RHEB, PHF12, ASB7, DACT1, TRAPPC13, AC012676.4, MIR600HG, SCOC, IMPG2, CD58, ZNF135, MLXIPL, RNASEH2A,
ABTB1, DNAI3, ZFP28, ENSG00000243024, RN7SKP92, ATAD2B, WARS2, CALCRL, EXOC5, FITM1, ENSG00000266910, ENSG00000249572, MADCAM1, RPN2, PCNP, SEPTIN10, GALNT5, HSPA5-DT, UQCRQ, DNLZ, KIF1B, PLPBP, NFKBIB, RIC1, ENSG00000268975,
RPL22, BTG2-DT, PLPP6, AL139412.1, KNOP1, MIR1268B, GBP6, CSF1, GTF2H5, HCG15, CGB1, ILF2P1, LINC00881, MAPK1IP1L, DUSP5, HIBADH, CAVIN1, SOS2, ENSG00000265421, DEPDC5, PHC2, CRK, PIDD1, TCP10L, TMEM123,
CMPK1P2, FAM161A, TOB2, MCM8-AS1, ENSG00000233780, F11R, SND1, ALPK3, LOC101928844, TNXB, GMFB, SCNN1A, NFXL1, ENSG00000181355, C2orf72, MAP3K5, DDX6, LOC124904695, ENSG00000228782, C1orf105, MAP4K1, LINC02504, U7, NEK10, PBRM1,
ENSG00000263682, LINC02860, RPL26L1-AS1, BTNL8, MRPS24, LOC100130357, ENSG00000237669, PELO-AS1, ARPC1A, RNU6-8, SLC39A4, ENSG00000258384, TMEM229B, ENSG00000226419, ZNF507, TMEM258, LOC124905134, IL40, AC069503.1, VMA12, ENSG00000272277, PRKD3, HDLBP, CDR2, PLSCR4,
ENSG00000197099, FKBP8, ZNF32, ACER2, FBXL17, LOC105373496, TAX1BP1, CTNS, LYPLA1, ABCD4, PRPF40B, CIPC, HAPSTR2, SAMD4A, ENSG00000233806, UBE2G2, GSDMC, DOT1L, MACIR, AC006449.6, SRRM5, ENSG00000273340, MSL3, MCM4, TNK1,
ARRDC4, ZNF862, CDC37L1-DT, ZNF615, LHFPL2, ELK4, AVL9, FBXL19, MIEF1, CEP89, ALKBH1, SLC46A3, GUSBP5, CTDSPL, ZFAS1, ENSG00000224334, PDCD1, ASRGL1, SOX21-AS1, PRKAG1, HACE1, CBLL1, NT5DC2, ENSG00000229032, AC087741.2,
AKTIP, NUCB1, ZNF383, MIR3912, SYTL1, ENSG00000270799, HMGXB3, AC008280.3, AF127936.1, GSDMB, IHO1, SEMA4B, PGAP3, CEMIP2, USP2, SEPTIN11, ENSG00000260774, ENSG00000228252, ENSG00000256103, RANBP3, NTF3, AC092067.1, MLLT6, MARVELD3, OXNAD1,
TENT2, DCUN1D2, ABCB6, BTG1, GATA6, ENSG00000264311, C1RL-AS1, JAG2, RPL32P7, TNRC6C, SSX2IP, SBNO1, AL132712.2, ANAPC5, C17orf107, RBM27, ENSG00000258465, CRYGS, EIF2S2, TOM1L1, USP35, ENSG00000227589, MSTO1, ENSG00000280151, CEP120,
CDK7, FUS, IQCH, EPM2A-DT, RPL36AP45, ENSG00000231793, SMIM7, TBCA, USP34-DT, AC025580.3, GLDC, LINC03011, AP001160.3, CCNG1, RFC3, CCL3-AS1, MIR4638, AC124283.1, ENSG00000229989, ENSG00000242797, ENSG00000261353, RPL29P21, AC139530.3, XYLT2, RBM14-RBM4,
PIAS3, SOX13, CALN1, EHD4, TMEM274P, ESPNL, VSNL1, ZNF256, BDNF-AS, FAM162A, AC024909.1, CEP290, SLC25A26, NR1I2, ENSG00000253172, HCK, SERINC5, GABPB2, PSEN1, ENSG00000237438, PDSS2, EMC4, FCHO2, RAPGEF1, MIR4508,
SCFD2, HECW1, H2AC21, RNF185, TRA2B, DDX25, MT-TF, ENSG00000250309, PWP1, EXD2, RABL2A, B3GALT6, BCCIP, SDE2, RPP30, PPIL2, TCF25, LINC01348, MRS2P1, TYW1, BX284668.6, WWP1, TEP1, TMEM267, PSMB6,
ENSG00000182109, SHD, CYB561D1, MAP3K11, FAM174B, ZNF79, MARCHF8, ENSG00000276141, DHX16, BORCS7, ENSG00000236216, KRT19, ENSG00000283619, EIF4EBP3, MAP3K3, HECTD4, LCN8, CCDC28A-AS1, TUBGCP4, ARL6, C3orf86P, SLC26A8, ENSG00000269242, PLXNC1, CFLAR,
ENSG00000255050, MBD2, AC133919.1, POLR2L, PRSS36, RPS18P5, PFKL, POLR2J4, CTR9, AC007250.1, PSMB3, ZNF587B, PIN1P1, USF1, RPS4Y1, YJU2, ZIK1, SEC22C, ATXN3, LINC02352, SMTNL2, BACE1-AS, UBE3A, FAM76B, LSMEM1,
APOF, UNC13D, PLXNB2, ENSG00000254621, ZNF610, KCNJ12, KBTBD7, LOC102723834, SERTAD3-AS1, AP5S1, ZNF331, ENSG00000259687, AP1S3, PDHB, AL358613.2, ENSG00000220643, PON1, STK16, MCHR1, FNDC1-AS1, NHERF2, AC137579.1, INPP5F, MRPS25, NUP107,
PLEKHJ1, LRRC73, MIS12, MBTPS1, ABCG1, CCDC121, CNKSR3, ENSG00000251151, ENSG00000233117, CENPT, C19orf73, DBN1, LOC100652967, FANCD2, MED25, STEEP1, SNX25, ENSG00000224412, TFPT, ITGB3BP, C2CD4A, CYP1B1, CDIPTOSP, SEC61A2, EMP1,
HOTAIR, SPDEF, TBX21, RTN4RL2, SIGIRR, RN7SKP175, FAM149B1, STIM2, ENSG00000267084, GPS2P2, RAC1, ENSG00000254887, RPL18, ENSG00000276991, LRRC27, ARF4, AL109933.1, ANKRD54, TRRAP, RPL9P3, PAQR3, ZBTB4, PRMT2, ENSG00000223799, SCG5,
ENSG00000271192, ENSG00000279742, MYO18B, L3HYPDH, KPNA4, BLOC1S5-TXNDC5, PPIG, AC023389.1, ZNF687-AS1, ENSG00000260870, KXD1, ARRDC1-AS1, NDUFS3, ENSG00000237716, MIR4668, YARS1, RAB40C, ENSG00000237351, ENSG00000249650, MAD2L1BP, SNORA54, RABGAP1L-DT, IL1RN, HMGN1, OPA3,
USP24, Z99943.1, PANK1, LRRC4, PTCD1, ENSG00000255200, CASZ1, RTKN2, LOC100287856, ENSG00000248278, PAN2, LOC105378482, EPHB4, BRDT, TLE3, PALM3, CHAC1, ENSG00000260797, KIDINS220, SLC25A34, DESI1, PIGBOS1, ENSG00000239392, MIA, AQP3,
OR4G3P, DRAXIN, COPZ1, ACSF3, SPAG5, PPP1R2C, MAFTRR, MAP3K4, SNAI3-AS1, LOC105372988, GSTM5, ASPN, FLCN, TRAFD1, MAK16, PEX3, ENSG00000262651, TBCC, COQ6, FNDC3A, TSPYL1, PNKD, ENSG00000245261, BST2, PKN1,
OXSR1, ERCC6, PABPC1, ENSG00000259642, EVC2, FFAR2, PFKFB1, ZNF830, ENSG00000151327, MBLAC2, MRPL20-AS1, ABCE1, GORAB, ENSG00000274086, PAXBP1-AS1, E2F1, ZNF76, KLKP1, CLUL1, KCNIP2-AS1, LINC01629, FKBP14, SRRM2, AC127502.2, ATP8A1,
ENSG00000283189, ENSG00000149557, ENSG00000237661, MIR548AW, AC093503.1, THAP12, UBL7-DT, LOC400748, ENSG00000264444, MOCS2, GRK5, AC074032.1, NPHP1, CETN2, RENBP, AKAP1-DT, BIRC6, WNT16, ZNF75A, SLC25A3, AP005137.2, BFSP2, AKAP9, MMEL1, ARL2,
GPR135, AHI1-DT, RN7SL253P, LTAP1, NME5, AC084082.1, LRR1, ENSG00000227203, SCIRT, LOC101927040, CLK3, ITPR1, ENSG00000233008, DNPH1, CROT, SARAF, LHX2, TNNT1, AL139035.1, STX16-NPEPL1, ZBTB11-AS1, AL022329.3, ENSG00000253428, OSGIN2, CCDC47,
NOM1, FAHD1, SERGEF, TRIM26, REXO4, MYORG, DARS1, LPCAT1, TUBB4B, AC090360.1, AZGP1, TOR3A, AL050343.2, VIPAS39, ENSG00000279196, SH3GL1, ENSG00000254554, DNM1P46, CACNA1G-AS1, DGUOK-AS1, POGZ, RNU6-1013P, LNCTAM34A, LAMA5-AS1, ENSG00000236153,
CPA4, LINC02798, RMRP, ITGA8, EIF2B5, LRRC36, IGFALS, TRIT1, SYNRG, IPO9, PARD3, RPPH1, MAPK14, TRIM33, ATP6V1C1, ZER1, GBP4, SCARF2, H4C3, DPF2, HTR5A, ENSG00000235088, ENSG00000268061, VBP1, NAA25,
RNF126, TRIM28, MIR4527HG, PANK1-AS1, MMP23B, ZNF8-DT, ENSG00000269307, AC021491.1, PDXK, DCDC2, SMIM14, MTA3, RNFT1, COPS6, ZSWIM1, PRPSAP2, ELP2, NDUFAF1, ENSG00000251550, ENSG00000279590, RNF123, RPS29P10, YWHAH-AS1, VPS72, RNF25,
CDKL2, LINC00620, CMTR1, ENSG00000261549, GORASP2, TLCD1, ENSG00000280426, GTSE1, LMCD1, RIBC1, LLGL2, SGTA, UBE4A, PPEF1, ACOT2, BMP1, AL359081.1, ENSG00000225510, AL157400.5, HS3ST3A1, DDN, C19orf47, CEACAM16-AS1, DNAJC19, ADSS1,
AC009133.3, U2AF2, AATBC, SAMD11, BAIAP2L2, SMARCC1, PAM16, RPL21P93, ENSG00000230952, PRR23C, HPF1, RABGGTA, ZNF57, RNA5SP21, FGB, LARP1, ENSG00000280033, PAX6, MMP15, COG1, SIRT1, UNC45A, PLEKHM3, CMC1, CEP131,
MAIP1, ENSG00000227702, LINC02642, AD000671.3, CS, SEL1L3, INTS7, PCDHA11, ST8SIA6-AS1, NEDD8-MDP1, TMEM182, ENSG00000253603, ENSG00000235200, MCM3AP, ESPL1, AL354919.2, ACOT7, POR, MIR4757, CCNJ, ECHDC1, CHCHD5, ENSG00000205464, UTP3, UMPS,
MIR375, ENSG00000273154, CCL25, GRB7, TAF1D, MAFK, MTO1, LINC02166, FBXL9P, TSTD1, AC087664.1, IFT46, AL590714.1, LOX, ABCC1, MXRA7, ZNF429, ENSG00000268870, ZNF232, PLEKHH1, PRKRIP1, NR2C2AP, MIR1289-1, OGDHL, ALG10,
RNMT, GRWD1, ANXA2R, CRYM, RPA3, C1orf50, TMEM183A, OGFR-AS1, PHB1, NKAPL, SNORD14, NDUFB4, ZNF75D, C1orf216, SLC25A13, BABAM1, MNAT1, RNPC3, CCSAP, HSPA1L, ENSG00000283352, CAPN1, FOXRED1, PPME1, SCAND3,
ENSG00000236035, DLL1, ENSG00000280287, ENSG00000238049, RPAP3, REEP6, TRPV3, MROH1, HOXA9, UEVLD, KIAA1328, PTAFR, MRPL43, AC137590.2, ENSG00000253242, SOWAHC, TAPBP, MIR4536-1, MIR122HG, ATP6V0B, TEFM, APOOL, MTUS1-DT, PANK3, GIGYF1,
RUSF1-DT, FAM120B, MRE11, UBE2E2-DT, ENSG00000279071, BIRC5, LAX1, MICAL3, FBXO7, YTHDC1, WDR36, NEK4, DRC7, PRRG2, DPH5, SLC30A3, ATF3, AF129408.1, PLAC9, ZNF530, ZNF582-DT, GTF3C5, NDUFS5, ABCF1, ENSG00000270914,
ENSG00000237861, GTF3C3, LRRC43, ENSG00000227758, FOXO3, ENSG00000248015, TRIM4, CHAF1A, FAUP3, RPS27L, LOC101927609, PCED1A, SCMH1-DT, MTND5P14, CERS4, ERC1, FBXO10, LINC00454, LOC124904522, DHDDS, ENSG00000272679, REXO2, MRPL38, BET1, MPP7,
CLCN2, AP3B2, LOC105376892, SLC34A3, ENSG00000253125, ZNF638, ENSG00000274446, FEV, RNU7-171P, LMO4, SNRPF, U95743.1, ENSG00000227725, PCDHA3, PRKCZ-AS1, CARD9, MRPS15, CHM, SEH1L, MAP4, NSDHL, SH2D5, STAU2, FXYD5, AC122688.2,
AC078846.1, ENSG00000225675, ENSG00000279901, CAAP1, PANX2, ENSG00000254860, AC090260.1, RBM4B, LINC01205, CD27, ZNF8-ERVK3-1, CHMP3, SDHB, HMGCR, EIF2S1, HGSNAT, FICD, AC074327.1, INTS1, ZNF684, TYSND1, TTC36, SMAP2, ARNT2, COLQ,
KIF3C, ESS2, PSMB9, ENSG00000270381, MFSD11, ZNF597, LIPT2, PNMA5, APOA5, AC024651.2, PLVAP, MED24, ENSG00000272663, TMEM232, GXYLT1, SNX12, FCSK, AC018731.1, ZRANB2-DT, FAM81A, ARID3B, AC008870.2, SMARCA5, UNG, SYNGR3,
NBAS, PLEKHM1, TPTE, ENSG00000255568, MIR4697HG, RN7SL156P, AL121970.1, SNAI2, CNOT6L, USP54, ENSG00000243027, ENSG00000223117, NOP58, PCSK9, SLC38A9, RNU6-813P, PREX1, ENSG00000256950, ENSG00000267737, H2AC10P, MTA2, ENSG00000231470, INTS9, FCGR1A, KDM4D,
LRBA, FAM228B, ZNF106, AC068413.1, ENSG00000237643, ZNF592, RPL34P5, NIFKP9, MIR378A, MGC12916, TOX4, MIR7-3, CFAP69, AMN1, AC002553.2, LOC122526780, RNU6ATAC38P, AL356652.1, LRRC8A, TBPL2, ICE1, BHLHE40-AS1, TMEM273, ENSG00000230124, SCAPER,
KCNN4, VAT1, AC012409.1, HNRNPH3, RNU6ATAC41P, ENSG00000237021, WSB1, SLC67A1, DNAH7, FAM217A, ENSG00000276470, RNU6-1231P, THAP11, ENSG00000261242, SOX2-OT, C5orf52, RPL36AL, LCMT1, CYP2U1-AS1, RPL31P28, SLC10A7, CARD19, DSCR9, DENND6B, ZNF41,
ENSG00000239793, ZNF589, PPM1D, LZTS1, RPL12, KCTD3, JAG1, AKAP17A, PABIR1, RNU2-2, ENSG00000235181, ENSG00000197912, FLNB, RNF43, AL133255.1, RFWD3, ZBTB25, AL136418.1, RGPD8, TOP1MT, AC005096.1, GCSAM, ENSG00000267321, TRIM59, SARNP,
EIF4A3, HOXB9, EEF1AKMT2, AP003396.3, COX7CP3, CDK19, HNRNPUL2-BSCL2, SP5, CDC16, PHC3, TTC33, LOC105372430, ENSG00000256028, DNM1, NME1-NME2, ENSG00000263063, PRRT1B, NUS1, RAP2C, AC020910.5, AL499627.1, ARL5A, GVQW3, AC018926.2, IL6ST-DT,
RTCB, CIDECP1, UBE2F, ARFGAP2, DNAJC27, SP4, TRAV41, DCXR-DT, STAP2, SPCS3, DENND5B, R3HDM2, ZNF213, DLG1, LMF2, ENSG00000248337, C5orf15, RNA5SP131, DOCK7, TMEM135, VCP, AOC1, AC018695.2, AL360268.1, CDYL,
ENSG00000228043, ENSG00000259867, PLAUR, ZNRF2, CSTB, ETFBKMT, VWA7, ENSG00000249494, FAM135A, CNGB1, ANGPTL8, FAM76A, TMSB15B, ENSG00000268083, SEPTIN9, SLC25A19, ANKMY1, LRTM2, CFAP418, SEPTIN3, HPRT1, THAP9, DDX19B, ENSG00000272921, HMMR,
GLYAT, DENND2A, SLC35A4, AC111149.2, AC008438.2, UGT2A2, STK17A, AC245014.1
